Organism: Homo sapiens
Source: Gene Ontology annotations
Aspect: biological process
Evidence codes: IMP mutant phenotype

Genes annotated directly (1):
- TBX3 (T-box transcription factor 3): involved in, IMP PMID:12116211

GO term: follicle-stimulating hormone secretion
The regulated release of follicle-stimulating hormone, a gonadotropic glycoprotein hormone secreted by the anterior pituitary.
Identifier: GO:0046884
Synonyms: follicle stimulating hormone secretion; follitropin secretion; FSH secretion
Parent terms: is a gonadotropin secretion
